host-mediated suppression of symbiont invasion
Xenopus tropicalis, Gene Ontology annotations

A process in which a host inhibits or disrupts the entry of a symbiont into a host cell.

Identifier: GO:0046597
Synonyms: blocking of symbiont entry into host cell; negative regulation of viral penetration into host cell; prevention of symbiont entry into host cell
Parent terms: is a innate immune response; is a host-mediated perturbation of symbiont process
Aspect: biological process
Evidence codes: IBA biological aspect of ancestor

Genes annotated directly (1):
- tmeff1 (transmembrane protein with EGF like and two follistatin like domains 1): involved in, IBA
